Gene list: 16168083-Table2
Species: Homo sapiens
Database: Harmonizome dataset GeneSigDB Published Gene Signatures
Study: PMID:16168083
Link: http://genesigdb.org/genesigdb/signaturedetail.jsp?signatureId=16168083-Table2
Set type: PubMedID
Association: gene-PubMedID associations by PubMedID of publication reporting gene signature
Measurement: association by data aggregation

Genes (55):
HSPB2, SEPTIN6, PTX3, TRIL, AHNAK2, WNT5A, SPARCL1, CST6, TGFA, CDCP1, DCN, PRAME, EMX2, PLCB4, PRUNE2, SOX11, PLA2G5, ADGRG2, ACTA1, EPB41L4B, P3H2, CHN1, LAMB1, ANO1, TFPI2,
MREG, LUM, ADH1B, ANKH, AGTR2, TPM2, MYL4, CTAG2, ACOT7, SHANK2, PDE4DIP, SMAD6, SIX2, PDGFRA, PTPRD, CDH2, DIRAS2, LGR5, ABCG2, ETV1, ZFHX4, MPPED2, CDH1, SPRY2, DUSP6,
RRAGD, ISLR, TRIB2, FGF1, SPRY4
